Organism: Homo sapiens
Source: Enrichr
Each entry lists genes whose proteins contain a domain or belong to a family.

zf-RING 9: RUBCN, PLEKHM3, PLEKHM1, RUBCNL, DEF8
ACBP: ACBD7, ACBD6, ACBD5, ECI2, DBI, ACBD4, ACBD3
Integrin beta: ITGB2, ITGB1, ITGB6, ITGB5, ITGB4, ITGB3, ITGB8, ITGB7
Integrin b cyt: ITGB2, ITGB1, ITGB6, ITGB5, ITGB3, ITGB7
Folate rec: RTBDN, HHIP, HHIPL2, IZUMO1R, FOLR3, FOLR2, FOLR1, HHIPL1
CTP transf like: PCYT1A, PCYT1B, NMNAT2, PCYT2, NMNAT1, NMNAT3, COASY
Dimer Tnp hAT: ZMYM1, ZBED1, ZBED6, ZNF862, ZBED4, THAP12
Peptidase M16 C: PITRM1, NRDC, UQCRC2, IDE, UQCRC1, PMPCB, PMPCA
ERCC4: EME1, ERCC4, EME2, FANCM, MUS81
Trefoil: MGAM, SI, MGAM2, GAA, TFF3, TFF2, TFF1, ZP4
MCM OB: MCM8, MCM9, MCM4, MCM5, MCM6, MCM7, MCM2, MCM3
Integrin B tail: ITGB2, ITGB1, ITGB6, ITGB5, ITGB4, ITGB3
PSI integrin: ITGB2, ITGB1, ITGB6, ITGB5, ITGB4, ITGB3, ITGB8, ITGB7
zf-BED: ZBED3, ZBED2, ZBED1, ZBED6, ZBED5, ZBED4
PGM PMM I: PGM3, PGM5, PGM2, PGM1, PGM2L1
Pribosyltran N: PRPSAP2, PRPS2, PRPSAP1, PRPS1, PRPS1L1
A deaminase: MAPDA, AMPD1, AMPD2, AMPD3, ADA, ADA2
SRCR 2: TMPRSS4, TMPRSS5, TMPRSS2, TMPRSS3, TMPRSS13, TMPRSS15, CORIN
MBDa: MBD3L2B, MBD2, MBD3, MBD3L5, MBD3L3, MBD3L4, MBD3L1, MBD3L2
Peptidase S24: IMMP1L, SEC11A, IMMP2L, SEC11C, SEC11B
MCM N: MCM4, MCM5, MCM6, MCM7, MCM2, MCM3
Iso dh: IDH1, IDH3G, IDH2, IDH3A, IDH3B
I-EGF 1: ITGB1, ITGB6, ITGB5, ITGB4, ITGB3
Yippee-Mis18: MIS18A, CRBN, YPEL2, YPEL1, OIP5, YPEL5, YPEL4, YPEL3
Pribosyl synth: PRPSAP2, PRPS2, PRPSAP1, PRPS1, PRPS1L1
VWA 2: INTS14, PIPSL, PSMD4, INTS6, CLCA1, INTS6L
MutS III: MSH3, MSH4, MSH5, MSH6, MSH2
MutS V: MSH3, MSH4, MSH5, MSH6, MSH2
Myb DNA-bind 5: MYPOP, MSANTD3, NAIF1, MSANTD4, FSBP, TSNARE1
PI3K C2: PIK3CB, PIK3CA, PIK3CD, PIK3C3, PIK3C2B, PIK3C2A, PIK3CG
Defensin 1: DEFA5, DEFA6, DEFA3, DEFA4, DEFA1B, DEFA1
MOEP19: DPPA5, KHDC3L, KHDC1, KHDC1L, OOEP
VWA 3: CACNA2D4, VWA3A, CACNA2D3, VWA5B1, VWA3B, VWA5B2, VWA5A
DUF1899: CORO2A, CORO7, CORO6, CORO1A, CORO2B, CORO1B, CORO1C
Glyco hydro 18: CHID1, CHIT1, OVGP1, CHIA, CHI3L2, CHI3L1, CTBS
RNase Zc3h12a: ZC3H12D, ZC3H12A, ZC3H12C, ZC3H12B, NYNRIN, KHNYN, N4BP1
PAD M: PADI4, PADI3, PADI6, PADI2, PADI1
PAD N: PADI4, PADI3, PADI6, PADI2, PADI1
BAAT C: ACOT2, ACOT1, ACOT6, BAAT, ACOT4
Anticodon 1: VARS1, LARS2, LARS1, IARS1, IARS2, VARS2

Collection: Pfam Domains 2019
